# UCUGAGA

Organism: Mus musculus
Source: miEAA, miRBase Seed family mature

microRNAs (1):
mmu-miR-7026-5p
